familial restrictive cardiomyopathy 6
Xenopus laevis, Alliance of Genome Resources disease annotations

A restrictive cardiomyopathy characterized by prenatal onset of severe restrictive cardiomyopathy predominantly involving the right ventricle, resulting in irreversible heart failure and early death that has material basis in compound heterozygous mutation in the KIF20A gene on chromosome 5q31.

Identifier: DOID:0061025
Synonyms: KIF20A-RELATED CONDITION; RCM6; restrictive cardiomyopathy 6
Parent terms: is a autosomal recessive disease; is a restrictive cardiomyopathy
Evidence codes: IEA electronic annotation

Associated genes (2):
- kif20a.L (kinesin family member 20A L homeolog): implicated via orthology, IEA based on KIF20A (Hsa)
- kif20a.S (kinesin family member 20A S homeolog): implicated via orthology, IEA based on KIF20A (Hsa)
